Organism: Candida tropicalis MYA-3404
Source: Gene Ontology annotations
Aspect: biological process
Evidence codes: IEA electronic annotation

Genes annotated directly (2):
- HST2 (histone deacetylase): acts upstream of or within, IEA
- HST1 (histone deacetylase): acts upstream of or within, IEA

Further genes annotated to more specific terms (1):
HOS2

GO term: protein deacetylation
The removal of an acetyl group from a protein amino acid. An acetyl group is CH3CO-, derived from acetic [ethanoic] acid.
Identifier: GO:0006476
Synonyms: protein amino acid deacetylation
Parent terms: is a protein deacylation
Child terms with annotated genes: peptidyl-lysine deacetylation (1)
